Gene set: RU 58668
Species: Homo sapiens
Database: Harmonizome dataset CTD Gene-Chemical Interactions
Link: http://ctdbase.org/detail.go?type=chem&acc=C086511
Set type: chemical
Association: gene-chemical associations by manual literature curation
Measurement: association by literature curation

Genes (7):
- AHR (aryl hydrocarbon receptor)
- BCL2 (BCL2 apoptosis regulator)
- CYP1A1 (cytochrome P450 family 1 subfamily A member 1)
- ESR1 (estrogen receptor 1)
- IGF1R (insulin like growth factor 1 receptor)
- IGFBP2 (insulin like growth factor binding protein 2)
- PGR (progesterone receptor)
